Organism: Homo sapiens
Source: miEAA, GO Annotations indirect mature

microRNAs (3):
- hsa-miR-146a-5p
- hsa-miR-335-5p
- hsa-miR-26b-5p

microRNA set: positive regulation of neutrophil degranulation (GO:0043315)
